microRNA set: GO0032418 lysosome localization
Species: Mus musculus
Database: miEAA, miRWalk GO mature

microRNAs (3):
- mmu-miR-758-3p
- mmu-miR-362-5p
- mmu-miR-324-3p
